# U-251MG

Organism: Homo sapiens
Source: Enrichr library DepMap WG CRISPR Screens Sanger CellLines 2019
Set type: genes whose CRISPR knockout reduces the fitness of a cancer cell line
Resource: https://depmap.org/

Genes (374):
IDH3A, SEPHS2, NDUFA8, PITRM1, COX6B1, RPL10, TUFM, TAMM41, MRPS25, XRN1, OIP5, FAR2, PTMA, WDR24, CUL2, MYH9, ZNF705G, NDUFA9, VHL, BAZ1B, RTEL1, NDUFS5, COX5B, MIS18BP1, CRLS1,
MRPS18A, MTRF1L, XRCC3, MRPL3, PSMG2, NDUFB8, CTDNEP1, CCDC86, AMD1, TRUB2, ZNHIT6, TMEM242, CIT, ISCA2, TRIM49, NDUFAB1, TRIM37, BRD7, PDSS1, PNISR, AMY1B, PRAMEF11, LRPPRC, RMND1, NSMCE2,
VEZT, MOB4, ZNF431, RPUSD4, ACO2, COX5A, NELFA, ARHGAP11A, TAF13, COG3, ING3, NDUFA1, BIRC6, SOX2, GOLT1B, POLR1D, ATP5PF, NBAS, SNAP23, MRPL46, SLC4A7, TSEN34, TAF6L, VBP1, ACTR1A,
LCE5A, CENPT, DNAJC19, HSCB, LAGE3, ERCC6-PGBD3, MAGEA2, POTEF, RPL29, ATP5F1B, MRPS30, PARS2, UQCC3, DHPS, DRAP1, NDUFC1, ATP5PB, MEAF6, PTMS, ISCA1, NDUFA11, CLTRN, TRNAU1AP, TEFM, NOL11,
CTAG1B, ATP5F1C, MRPL49, OSBP, TMX2, RNF8, NDUFS1, KRTAP4-12, NAA30, ZNF593, SCO2, NXT1, TRAIP, MRPS16, EIF4E2, PSTK, UBIAD1, ESCO2, MRPL43, NSMCE4A, PRKAR1A, NDUFB6, SMS, AHCY, RNF4,
TWNK, HUWE1, C12orf75, CIAO2A, H2AB1, TRAPPC13, MRPS5, GMNN, CLCC1, NOLC1, SARS2, QRSL1, MARS2, DNMT1, OGDH, GPX4, GABPB1, CCZ1B, MIS18A, GEMIN2, NDUFAF8, PAF1, DNAJC9, MRPL18, HSPD1,
POT1, ATF4, MRPL16, FAM50A, NDUFB7, RGPD2, H2BC21, WDR55, PYURF, GLRX5, DIS3, DDX11, PDCD5, DCTN1, GATB, NFU1, ATP5PD, TBL1XR1, MRPS34, ITGB5, NARS2, FTSJ3, TM9SF3, BOLA3, ALG10,
SOD2, MRPL20, RPS19BP1, UBA6, MRPL10, SURF6, TXNRD1, RPP25L, KRTAP5-8, CRIPTO, NSMCE1, MRPL44, EIF4B, NDUFA13, FECH, ALG5, RPN1, PRB1, ELP6, FAM25A, SGO2, MRPS2, WBP1, PRPF39, GET1,
LIMS4, FXN, PFDN5, SEPSECS, CDC25B, EEF1G, ARL5A, POTEG, IFNA1, MRPL41, CEP55, MTPAP, NSMCE3, FEN1, COX20, DDX51, GTF2H2, HIGD2A, AQP7, DNAJC11, MTIF2, COQ2, ZNF91, SUPT3H, AASDHPPT,
PRAC1, NHLRC2, UROD, MRPL37, NDUFB4, RBM48, BTAF1, TIMMDC1, MRPL38, MRPL4, TRMT6, EAF1, FOXM1, VCX2, TMEM258, DNAAF10, TFB2M, ZNF705D, SKP2, MRE11, ZNF236, COX4I1, PSMC5, MRPL9, CDK6,
KRT86, OCM2, UBE2S, DSCC1, FANCD2, MRPS22, MED29, DPY30, RNF103-CHMP3, CHCHD2, MRPS12, COX7C, NFYB, BAP1, SNRPC, FERMT2, TPRKB, COQ4, MRPS28, ADAR, WWTR1, MRPS24, POTED, MAP1LC3B, MRPL57,
VRK1, GTF3C5, KRTAP9-6, TIMM22, TOMM20, CYC1, NDUFV1, SUPT7L, VTI1B, ANLN, LDHB, LARP4, ANAPC15, HMGB3, SPRR1B, POLRMT, MRPS33, NAE1, KRTAP19-6, ANP32B, RALBP1, ELP2, SLC25A5, YARS2, MRPL11,
MRPL48, SPIC, RFPL4A, MED26, TEAD1, ACTB, GET3, C19orf53, COG1, CEP192, NDUFA3, LIN7C, HSD17B10, ANKRD36, MRPS17, MRPL50, MRPS27, NDUFS2, AIFM1, RPL26L1, KRTAP19-7, MTFMT, TBCE, CCDC144A, TMEM126B,
MRPL45, NOP53, KIF20A, XRCC2, ATP5PO, TTC4, UQCRQ, BCS1L, DAP, PFDN1, IDI1, USP36, MRPS18C, TFDP1, CDCA5, COA5, UQCRH, MRPL17, MRPL21, MRPL23, PABIR1, RFWD3, GFM1, MTG2, ADAT3,
MRPL58, NDUFC2, KIF14, COQ3, GPHRA, NDUFS8, ATP5MGL, PRDM10, NOC4L, NDE1, TFAM, CXXC1, CPAMD8, GAR1, EHMT2, RRAGA, CFL1, ARPC3, DLST, XPOT, PPP1R15B, PLA2G10, SRPRB, TELO2
